Organism: Bos taurus
Source: Gene Ontology annotations
Aspect: molecular function
Evidence codes: IDA direct assay; IEA electronic annotation; ISS sequence or structural similarity

Genes annotated directly (1):
- ABCA4 (ATP binding cassette subfamily A member 4): enables, IDA PMID:22735453; IDA PMID:24707049; ISS; IEA

GO term: N-retinylidene-phosphatidylethanolamine flippase activity
Catalysis of the movement of N-retinylidene-N-retinylphosphatidylethanolamine from the exoplasmic to the cytosolic leaflet of a membrane, using energy from the hydrolysis of ATP.
Identifier: GO:0140347
Synonyms: N-retinylidene-phosphatidylethanolamine flippase activity (exoplasmic to cytosolic leaflet)
Parent terms: is a flippase activity
